Disease: CATARACTS, GROWTH HORMONE DEFICIENCY, SENSORY NEUROPATHY, SENSORINEURAL HEARING LOSS, AND SKELETAL DYSPLASIA
Species: Homo sapiens
Database: Rat Genome Database disease ontology annotations
Identifier: DOID:9004880
Synonyms: CAGSSS; CATARACT-GROWTH HORMONE DEFICIENCY-SENSORY NEUROPATHY-SENSORINEURAL HEARING LOSS-SKELETAL DYSPLASIA SYNDROME
Parent terms: is a hereditary sensory and autonomic neuropathy; is a isolated growth hormone deficiency; is a sensorineural hearing loss; is a osteochondrodysplasia; is a cataract
Evidence codes: IAGP association of genotype and phenotype

Genes annotated directly (1):
- IARS2 (isoleucyl-tRNA synthetase 2, mitochondrial): IAGP from ClinVar; IAGP from OMIM; IAGP from ClinVar PMID:25130867; 2 more
